Organism: Homo sapiens
Source: ChEA3 tissue library, hematopoietic
Content: genes co-expressed with the factor in samples of this tissue

Co-expressed genes (300):
RP11-536P16.4, YR211F11.2, RP11-536P16.8, OR4X1, SPRR4, MEMO1P4, RP11-21I4.2, RP1-154J13.3, OR51A2, OR2V2, RP1-215K18.4, RAB5CP2, AC002069.6, NMNAT1P5, GCNT1P4, RP11-54P19.1, IGLVVI-25-1, OR51F5P, GAS2L1P1, ELSPBP1, OR2H4P, CH17-118O6.4, GAST, GPR6, RP11-263F14.3,
OR52J2P, RP11-31H15.2, CCT8L2, OR10D1P, RP11-402P6.3, RP11-402P6.4, FOXN3P1, RPL5P21, SPMAP2, KLHL38, CSAG4, OSBPL9P4, APCS, UBE2MP1, COX6B1P6, AC097463.1, PRAMEF8, DUXAP6, ASS1P7, NEUROD6, RFPL4AP1, CTC-320C6.1, BCL9P1, OR2L3, RP11-1379J22.7,
RP11-598O8.1, CGB3, MROH2B, IL22RA1, OR2J2, ADAM24P, ELOA3BP, FAM187B, OR51F4P, HSD3BP5, AC004945.1, SNCB, RP11-1H8.6, RP11-146E13.5, GPR15LG, RP11-521C20.1, AC024082.3, AKR1B10P1, OR6V1, RP11-707E21.1, HAO2, ASB9P1, OPN4, ZNF402P, RP11-462H3.2,
ZNF733P, BARHL1, OR2L5, OR7E155P, AC018641.7, RP11-432M8.14, SRD5A3P1, PPP1R26P4, RP1-153P14.3, RP4-808O4.2, RP11-959F10.4, ZNF859P, FGF20, RP5-1158E12.2, VN1R68P, SNX18P1Y, GREP1, OSBPL9P3, RBMXL3, NPM1P14, OR11G2, MTCO2P6, ARHGAP23P1, LA16C-60H5.7, ATOH1,
RCN1P1, RP11-719N22.1, UGT2B10, RP11-983G14.5, RP11-493G17.4, RP11-74D3.2, RP11-49I11.2, RP11-444B24.2, TCP10L2, RP11-497J7.1, TUBA3E, RP11-566K19.11, OR13C4, HS6ST1P1, ZNF285CP, NMNAT1P4, KRT8P11, KNCN, IGLV3-26, DGAT2L6, OTOL1, PRSS54, RNASEH1P2, SLC25A2, PPM1AP1,
P2RX2, OR4C45, SMPD4P2, RP11-390F10.3, PPP1R1AP2, OR51T1, CTB-50L17.2, TBC1D21, OR52B4, CTB-60B18.10, VN1R79P, MTAPP1, RP5-837I24.1, SCN10A, CIMIP1, RP11-136C24.3, SLC13A2, ZSCAN12P1, OR51G2, AWAT1, RP11-399D15.1, CFHR4, OR9Q2, SPATA31D1, TRPM5,
OR2L2, PRAMEF12, FEZF1, AC226119.4, OR2L1P, SCGB2A1, RP11-289A15.1, FTH1P11, SPATA31A6, SP3P, AC013268.3, OR13D2P, OR1M1, RP11-304C16.2, DNAJB3P, RP11-166J5.1, UST, HMGN1P36, RP11-748H22.2, MMP20, OR8G5, RP11-496I2.5, OR2T35, TBC1D3JP, GCSHP2,
AC000095.9, PCDHB7, RNF112, RP5-875O13.6, RP11-431K24.2, RP11-551G24.3, KCNA10, SDR16C5, GRPEL2P3, RP11-674I16.1, DPP9, OR4V1P, CT476828.21, CT476828.5, ZBTB12BP, VN1R20P, FAM90A17, CYP2D7, PADI6, ASAH2, LIN28AP1, RP11-129B9.2, FRG2LP, RP11-107P7.6, KRT6C,
IGHV1OR21-1, RHBDF1P1, RP1-203P18.1, C19orf48P, RP11-255I10.1, RP13-39P12.2, MUC20P1, UMOD, BIN2P2, SLC25A47, USP17L1, TUBA3GP, PRAC2, ALG1L8P, CHRNA4, RBMX, ACE2, AC004066.2, OR4A40P, ST13P21, GMNC, RP11-120I21.3, ZNF962P, SLC22A13, KLF17P1,
AC092573.2, SMIM2, MYOC, RP11-651J20.1, THSD7B, C17orf78, AC004386.4, SOWAHB, C3P1, OR3A2, ACTN2, KCNJ4, OR11H13P, RP11-382N13.3, PRAMEF25, PLEKHB1, FOLR1, RP1-106C24.1, MARK2P10, RP1-142F18.2, H1-8, CICP9, OR51D1, CTD-2265D6.2, SLC35G6,
AC091493.1, AC084121.17, ABCG4, OR8T1P, FOXA2, PROP1, HOMER2P2, SLC2A3P2, PHB1P1, SPATA31E3P, ZBED1P1, VHLL, AC090945.1, SNHG32, RP5-1136G2.1, KRT85, NHERF4, MYOCD, CALB1, RABGGTB, RP11-402P6.13, CCT5P1, SLC6A10P, GOLGA6L2, OR52B2,
FCRLB, NOC2LP1, VN1R78P, RP11-667F9.1, SPRR1B, CELF5, HABP2, VN1R21P, PANX3, RP11-700F16.2, RP11-597A11.4, SALL1P1, CMYA5, SLC25A48, SCAND3, RP4-809F18.1, GAPDHP38, BNC1, RP1-172B20.6, ZAR1L, PRSS22, LRRC53, VN2R17P, ABCB10P3, CH17-164J11.1

Transcription factor: NKX1-1 (NK1 homeobox 1)
